oviduct development (GO:0060066)
Rattus norvegicus, miEAA, GO Annotations indirect mature

microRNAs (1):
- rno-miR-200a-3p
